GO term: 3'-tRNA processing endoribonuclease activity
Species: Xenopus tropicalis
Database: Gene Ontology annotations
Description: Catalysis of the endonucleolytic cleavage of RNA, removing extra 3' nucleotides from tRNA precursor, generating 3' termini of tRNAs. A 3'-hydroxy group is left at the tRNA terminus and a 5'-phosphoryl group is left at the trailer molecule.
Identifier: GO:0042781
Synonyms: 3' tRNA processing endoribonuclease activity; 3' tRNase activity; tRNA 3' endonuclease activity
Parent terms: is a tRNA-specific ribonuclease activity; is a RNA endonuclease activity producing 5'-phosphomonoesters, hydrolytic mechanism
Aspect: molecular function
Evidence codes: IBA biological aspect of ancestor; IEA electronic annotation

Genes annotated directly (2):
- elac2 (elaC ribonuclease Z 2): enables, IEA
- elac1 (elaC ribonuclease Z 1): enables, IEA; IBA
